# FAD binding

Organism: Xenopus tropicalis
Source: Gene Ontology annotations
Aspect: molecular function
Evidence codes: IBA biological aspect of ancestor; IEA electronic annotation; ISS sequence or structural similarity

Binding to the oxidized form, FAD, of flavin-adenine dinucleotide, the coenzyme or the prosthetic group of various flavoprotein oxidoreductase enzymes.

Genes annotated directly (1):
- kmo (kynurenine 3-monooxygenase (kynurenine 3-hydroxylase)): enables, IEA; ISS

Genes annotated directly: enables, IEA (22):
acox1 acox2 acox3 acoxl agps aox1 aox2 aox3 coq6 d2hgdh dao ddo dhcr24 ero1a ero1b ldhd LOC100497111 LOC101733882 mical2 mical3 tex47 xdh

Genes annotated directly: enables, IBA (15):
aifm1 cry-dash cry1 cry2 cry4 cyb5r1 cyb5r2 cyb5r3 LOC100144974 mmachc mthfr prodh prodh2 sqor XB5887600

Identifier: GO:0071949
Synonyms: oxidized flavin adenine dinucleotide binding; oxidized flavine-adenine dinucleotide binding
Parent terms: is a flavin adenine dinucleotide binding
